# lymphoproliferative syndrome

Organism: Mus musculus
Source: Alliance of Genome Resources disease annotations
Further genes annotated only to more specific terms: 462
Evidence codes: IEA electronic annotation

A primary immunodeficiency disease characterized by immune dysregulation typically after viral infection, usually associated with Epstein-Barr viral infection.

Associated genes (15):
- B2m (beta-2 microglobulin): marker via orthology, IEA based on B2M (Hsa)
- Cd70 (CD70 antigen): implicated via orthology, IEA based on CD70 (Hsa)
- Cma1 (chymase 1, mast cell): marker via orthology, IEA based on Cma1 (Rno)
- Fas (Fas cell surface death receptor): implicated via orthology, IEA based on FAS (Hsa)
- Il18 (interleukin 18): marker via orthology, IEA based on IL18 (Hsa)
- Il4 (interleukin 4): implicated via orthology, IEA based on Il4 (Rno)
- Kir3dl1 (killer cell immunoglobulin-like receptor, three domains, long cytoplasmic tail, 1): implicated via orthology, IEA based on KIR3DS1 (Hsa)
- Kir3dl2 (killer cell immunoglobulin-like receptor, three domains, long cytoplasmic tail, 2): implicated via orthology, IEA based on KIR3DS1 (Hsa)
- Klrk1 (killer cell lectin-like receptor subfamily K, member 1): marker via orthology, IEA based on KLRK1 (Hsa)
- Mif (macrophage migration inhibitory factor (glycosylation-inhibiting factor)): marker via orthology, IEA based on Mif (Rno)
- Ncr1 (natural cytotoxicity triggering receptor 1): marker via orthology, IEA based on NCR1 (Hsa)
- Prf1 (perforin 1 (pore forming protein)): implicated via orthology, IEA based on PRF1 (Hsa)
- Slc11a1 (solute carrier family 11 (proton-coupled divalent metal ion transporters), member 1): implicated via orthology, IEA based on SLC11A1 (Hsa)
- Stat3 (signal transducer and activator of transcription 3): implicated via orthology, IEA based on STAT3 (Hsa)
- Tap2 (transporter 2, ATP-binding cassette, sub-family B (MDR/TAP)): implicated via orthology, IEA based on TAP2 (Hsa)

Identifier: DOID:0060704
Synonyms: combined immunodeficiency due to ITK deficiency; Duncan's syndrome; Duncan disease; EBVS; Epstein Barr Virus Induced Lymphoproliferative Disease In Males; Epstein Barr Virus Infection, Familial Fatal
Parent terms: is a primary immunodeficiency disease; is a lymphatic system disease; is a Immunoproliferative Disorders
Child terms with annotated genes: lymphoma (320); X-linked lymphoproliferative syndrome 1 (1); X-linked lymphoproliferative syndrome 2 (1); lymphoproliferative syndrome 1 (1); lymphoproliferative syndrome 2 (1); lymphoplasmacytic lymphoma (7); X-linked immunodeficiency with magnesium defect, Epstein-Barr virus infection, and neoplasia (1); Castleman disease (1); sarcoidosis (98); agammaglobulinemia (46); plasmacytoma (3); autoimmune lymphoproliferative syndrome (6); infectious mononucleosis (12); Granuloma (8); Lymphangiomyoma (16); multiple myeloma (114)
